# kidney disease

Organism: Homo sapiens
Source: Harmonizome dataset DISEASES Curated Gene-Disease Association Evidence Scores
Set type: disease
Association: gene-disease associations by integrating evidence from manual literature curation
Measurement: association by literature curation

A disease affecting the kidneys (Experimental Factor Ontology, EFO_0003086)

Genes (32):
- INVS (inversin)
- AGXT (alanine--glyoxylate aminotransferase)
- SDCCAG8 (SHH signaling and ciliogenesis regulator SDCCAG8)
- CEP164 (centrosomal protein 164)
- ZNF423 (zinc finger protein 423)
- TTC21B (tetratricopeptide repeat domain 21B)
- CLCNKA (chloride voltage-gated channel Ka)
- SLC12A1 (solute carrier family 12 member 1)
- AQP2 (aquaporin 2)
- SCNN1G (sodium channel epithelial 1 subunit gamma)
- NPHP4 (nephrocystin 4)
- ANKS6 (ankyrin repeat and sterile alpha motif domain containing 6)
- WFS1 (wolframin ER transmembrane glycoprotein)
- BSND (barttin CLCNK type accessory subunit beta)
- NPHP1 (nephrocystin 1)
- KCNJ1 (potassium inwardly rectifying channel subfamily J member 1)
- UMOD (uromodulin)
- GRHPR (glyoxylate and hydroxypyruvate reductase)
- IQCB1 (IQ motif containing B1)
- GLIS2 (GLIS family zinc finger 2)
- SCNN1B (sodium channel epithelial 1 subunit beta)
- CLCNKB (chloride voltage-gated channel Kb)
- XPNPEP3 (X-prolyl aminopeptidase 3)
- NEK8 (NIMA related kinase 8)
- TMEM67 (transmembrane protein 67)
- CEP83 (centrosomal protein 83)
- SLC12A3 (solute carrier family 12 member 3)
- NPHP3 (nephrocystin 3)
- AVPR2 (arginine vasopressin receptor 2)
- AVP (arginine vasopressin)
- CEP290 (centrosomal protein 290)
- WDR19 (WD repeat domain 19)
